KLF11 (KLF transcription factor 11) (part 3 of 5)
Homo sapiens, GTRD 20.06

Method: at least one ChIP-seq meta-cluster of the factor in the promoter, -1000 to +100 bp from the transcription start site

Bound genes, continued:
ENTPD4, ENTPD6, ENTPD7, ENTPD8, ENTR1, ENTREP3, ENY2, EOGT, EOLA1, EOLA1-DT, EOLA2, EOLA2-DT, EP300, EP300-AS1, EP400, EP400P1, EPAS1, EPB41, EPB41L1, EPB41L2, EPB41L3, EPB41L4B, EPB41L5, EPC1, EPC2,
EPCIP-AS1, EPG5, EPHA1, EPHA2, EPHA3, EPHA4, EPHA7, EPHB1, EPHB2, EPHB3, EPHB4, EPHX1, EPHX2, EPM2A, EPM2AIP1, EPN1, EPOR, EPRS1, EPS15, EPS15L1, EPS8, EPS8L1, EPS8L2, EPS8L3, ERAL1,
ERAP1, ERBB2, ERBB3, ERBB4, ERBIN, ERC2, ERCC1, ERCC2, ERCC3, ERCC5, ERCC6, ERCC6L, ERCC6L2, ERCC6L2-AS1, ERCC8, ERF, ERG, ERGIC1, ERGIC2, ERGIC3, ERH, ERI1, ERI2, ERI3, ERICH1,
ERLEC1, ERLIN1, ERLIN2, ERMAP, ERMARD, ERMP1, ERN1, ERO1A, ERO1B, ERP29, ERP44, ERRFI1, ERV3-1, ERVK3-1, ERVMER34-1, ESAM, ESAM-AS1, ESCO1, ESCO2, ESD, ESF1, ESPL1, ESPNL, ESR2, ESRP2,
ESRRA, ESS2, ESYT1, ESYT2, ESYT3, ETF1, ETFA, ETFB, ETFBKMT, ETFDH, ETFRF1, ETHE1, ETNK1, ETNK1-DT, ETS1, ETS2, ETV1, ETV3, ETV4, ETV5, EVA1A, EVA1B, EVA1C, EVC, EVC2,
EVI5, EVI5L, EVL, EVPLL, EWSR1, EXD1, EXD3, EXO1, EXO5, EXOC1, EXOC2, EXOC3L1, EXOC3L4, EXOC4, EXOC5, EXOC6, EXOC6B, EXOC7, EXOC8, EXOG, EXOSC1, EXOSC2, EXOSC3, EXOSC4, EXOSC5,
EXOSC6, EXOSC7, EXOSC8, EXPH5, EXT1, EXTL2, EXTL3, EXTL3-AS1, EYA1, EYA3, EZH1, EZH2, EZR, F10, F11R, F12, F2RL1, F3, F8, FA2H, FAABTP, FAAH, FAAP100, FAAP20, FAAP24,
FABP1, FABP5, FABP5P3, FADD, FADS1, FADS2, FADS3, FAF1, FAH, FAHD1, FAHD2A, FAHD2B, FAIM, FAIM2, FALEC, FAM107B, FAM110A, FAM111A, FAM111A-DT, FAM111B, FAM114A1, FAM114A2, FAM117A, FAM117B, FAM120AOS,
FAM120B, FAM131A, FAM131B-AS2, FAM133A, FAM133B, FAM135A, FAM135B, FAM13A, FAM13B, FAM149B1, FAM156A, FAM161A, FAM161B, FAM162A, FAM167A, FAM168A, FAM168B, FAM169A, FAM169BP, FAM171A2, FAM171B, FAM174A, FAM174A-DT, FAM174B, FAM174C,
FAM181B, FAM185A, FAM187A, FAM193A, FAM193B, FAM199X, FAM20A, FAM20B, FAM20C, FAM216A, FAM217B, FAM218A, FAM219A, FAM219B, FAM21EP, FAM220A, FAM221A, FAM221B, FAM222A, FAM222A-AS1, FAM222B, FAM227B, FAM228B, FAM234A, FAM237A,
FAM240C, FAM241A, FAM241B, FAM32A, FAM3A, FAM3C, FAM43A, FAM43B, FAM47E, FAM47E-STBD1, FAM50A, FAM50B, FAM53A, FAM53B-AS1, FAM66B, FAM76A, FAM76B, FAM81A, FAM86B1, FAM86B2, FAM86C1P, FAM86C2P, FAM86DP, FAM86EP, FAM86FP,
FAM86GP, FAM86HP, FAM86JP, FAM86KP, FAM86MP, FAM88B, FAM89A, FAM89B, FAM8A1, FAM91A1, FANCA, FANCB, FANCD2, FANCE, FANCG, FANCI, FANCL, FANCM, FANK1, FAP, FAR1, FAR2, FARP1, FARP2, FARS2,
FARSA, FARSB, FAS, FASN, FASTK, FASTKD1, FASTKD2, FASTKD3, FASTKD4, FASTKD5, FAT1, FAU, FAUP4, FAXDC2, FBF1, FBH1, FBL, FBLIM1, FBLL1, FBLN1, FBLN2, FBRS, FBRSL1, FBXL12, FBXL13,
FBXL14, FBXL17, FBXL18, FBXL19, FBXL19-AS1, FBXL2, FBXL20, FBXL3, FBXL4, FBXL5, FBXL6, FBXL7, FBXL8, FBXL9P, FBXO10, FBXO11, FBXO15, FBXO16, FBXO17, FBXO2, FBXO21, FBXO22, FBXO24, FBXO25, FBXO27,
FBXO28, FBXO3, FBXO31, FBXO33, FBXO34, FBXO34-AS1, FBXO36, FBXO38, FBXO4, FBXO41, FBXO42, FBXO43, FBXO44, FBXO45, FBXO46, FBXO47, FBXO48, FBXO5, FBXO6, FBXO7, FBXO9, FBXW2, FBXW4, FBXW5, FBXW7,
FBXW8, FBXW9, FCF1, FCGR2A, FCGRT, FCHO1, FCHSD1, FCHSD2, FCSK, FDFT1, FDPS, FDX1, FDXR, FECH, FEM1B, FEM1C, FEN1, FER, FERMT1, FERMT2, FERRY3, FEZ2, FEZF1, FEZF1-AS1, FFAR4,
FGD4, FGD5-AS1, FGD6, FGF1, FGF11, FGF17, FGF18, FGF2, FGF22, FGF5, FGFR1, FGFR1OP2, FGFR4, FGFRL1, FGGY, FGL1, FGR, FH, FHAD1, FHIP1A, FHIP1A-DT, FHIP1B, FHIT, FHL1, FHL1P1,
FHOD1, FIBCD1, FIBP, FICD, FIG4, FIGNL1, FILIP1L, FIP1L1, FIRRE, FIRRM, FIS1, FIZ1, FJX1, FKBP10, FKBP14, FKBP15, FKBP1A, FKBP1B, FKBP2, FKBP3, FKBP4, FKBP5, FKBP7, FKBP8, FKBP9,
FKBPL, FKRP, FKTN, FKTN-AS1, FLACC1, FLAD1, FLII, FLJ30679, FLJ33534, FLNA, FLNB, FLNC-AS1, FLOT1, FLOT2, FLRT3, FLT3LG, FLVCR1, FLVCR1-DT, FLYWCH1, FLYWCH2, FMC1, FMC1-LUC7L2, FMN1, FMNL2, FMNL3,
FMO4, FMO5, FMOD, FN1, FN3KRP, FNBP1, FNBP4, FNDC11, FNDC3A, FNDC3B, FNDC4, FNDC7, FNIP1, FNIP2, FNTA, FNTB, FO704657.1, FOCAD, FOS, FOSB, FOSL1, FOSL2, FOSL2-AS1, FOXA2, FOXA3,
FOXC1, FOXC2, FOXD1, FOXD2-AS1, FOXJ1, FOXJ3, FOXK2, FOXL1, FOXM1, FOXN2, FOXN3, FOXN3-AS1, FOXN4, FOXO1, FOXO3, FOXO4, FOXP1, FOXP2, FOXQ1, FOXRED1, FOXRED2, FOXS1, FPGS, FPGT, FPGT-TNNI3K,
FRA10AC1, FRAS1, FRAT1, FRAT2, FREM2, FRG1, FRG1-DT, FRG1BP, FRG1CP, FRG1HP, FRMD3-AS1, FRMD4B, FRMD5, FRMD6, FRMD6-AS1, FRRS1, FRS2, FRS3, FRY, FRYL, FSAF1, FSCN1, FSD1, FSD1L, FSIP1,
FSIP2, FST, FSTL1, FSTL3, FTCDNL1, FTH1, FTL, FTO, FTSJ3, FTX, FUBP1, FUBP3, FUCA1, FUCA2, FUNDC2, FUS, FUT3, FUT4, FUT5, FUT8, FUZ, FXN, FXR1, FXR2, FXYD1,
FYB1, FYCO1, FYN, FYRD1, FYTTD1, FZD1, FZD2, FZD3, FZD4, FZD4-DT, FZD5, FZD7, FZD8, FZD9, FZR1, G0S2, G2E3, G3BP1, G3BP2, G6PC3, G6PD, GAA, GAB1, GAB3, GABARAP,
GABARAPL1, GABARAPL2, GABBR1, GABPA, GABPB1, GABRB3, GABRE, GADD45A, GADD45B, GADD45G, GAK, GALC, GALE, GALK1, GALK2, GALNS, GALNT11, GALNT12, GALNT14, GALNT18, GALNT2, GALNT4, GALNT9, GALNTL5, GALT,
GAN, GANAB, GANC, GAPDH, GAPDHP54, GAR1, GAR1-DT, GAREM1, GARIN5A, GARNL3, GARRE1, GARS1, GART, GAS1, GAS1RR, GAS2, GAS2L1, GAS2L2, GAS2L3, GAS5, GAS7, GATA2, GATA3, GATA3-AS1, GATAD1,
GATAD2A, GATAD2B, GATB, GATC, GATD3, GATM, GBA1, GBA1LP, GBA2, GBE1, GBF1, GBP1, GBP1P1, GCA, GCAT, GCAWKR, GCC1, GCC2, GCC2-AS1, GCDH, GCFC2, GCH1, GCLC, GCLM, GCN1,
GCNT1, GCNT2, GCSH, GDAP1, GDAP2, GDE1, GDF15, GDF5, GDF9, GDI2, GDPD3, GDPD5, GDPGP1, GEM, GEMIN2, GEMIN4, GEMIN5, GEMIN6, GEMIN7, GEMIN8, GEN1, GET1, GET3, GET4, GFAP,
GFER, GFI1, GFI1B, GFM1, GFM2, GFOD1, GFOD2, GFOD3P, GFPT2, GFUS, GGA1, GGA2, GGACT, GGCT, GGCX, GGH, GGN, GGNBP2, GGPS1, GGT1, GGT7, GGTA1, GHDC, GHITM, GHR,
GID4, GID8, GIGYF2, GIHCG, GIN1, GINM1, GINS1, GINS2, GINS3, GINS4, GIPC1, GIPC2, GIPR, GIT1, GIT2, GJA1, GJA3, GJC1, GJC2, GK, GK5, GKAP1, GLA, GLB1, GLB1L,
GLCCI1, GLCE, GLDN, GLE1, GLG1, GLI1, GLI3, GLI4, GLIPR1L1, GLIPR1L2, GLIPR2, GLIS2-AS1, GLIS3, GLMP, GLO1, GLOD4, GLOD5, GLRA1, GLRA3, GLRB, GLRX, GLRX2, GLRX3, GLRX5, GLS,
GLS2, GLT8D1, GLT8D2, GLTC1, GLTP, GLUD1, GLUL, GLYATL1, GLYATL1-AS1, GLYCTK, GMCL1, GMDS, GMDS-DT, GMEB1, GMFB, GMFG, GMIP, GMNC, GMNN, GMPPA, GMPPB, GMPR, GMPR2, GMPS, GNA11,
GNA12, GNA13, GNAI1, GNAI2, GNAI3, GNAL, GNAQ, GNAS, GNAS-AS1, GNAZ, GNB1, GNB1-DT, GNB1L, GNB2, GNB5, GNE, GNG10, GNG12, GNG2, GNG7, GNL1, GNL2, GNL3, GNL3L, GNMT,
GNPAT, GNPDA2, GNPNAT1, GNPTAB, GNPTG, GNRHR2, GNS, GOLGA1, GOLGA2, GOLGA3, GOLGA4-AS1, GOLGA5, GOLGA7, GOLGA7B, GOLGA7B-DT, GOLGA8A, GOLGA8B, GOLGB1, GOLIM4, GOLM2, GOLPH3L, GOLT1A, GON4L, GON7, GOPC,
GORAB-AS1, GORASP1, GORASP2, GOSR1, GOSR2, GOT1, GOT1-DT, GOT2, GPAA1, GPAM, GPANK1, GPAT3, GPAT4, GPATCH11, GPATCH2, GPATCH2L, GPATCH3, GPATCH8, GPBAR1, GPBP1, GPBP1L1, GPC1, GPC1-AS1, GPC2, GPC3,
GPC4, GPC5, GPD1, GPD1L, GPER1, GPHN, GPHRA, GPHRB, GPI, GPKOW, GPLD1, GPN1, GPN2, GPN3, GPNMB, GPR107, GPR108, GPR137, GPR137C, GPR146, GPR153, GPR155, GPR156, GPR157, GPR158,
GPR160, GPR161, GPR162, GPR176, GPR176-DT, GPR180, GPR19, GPR199P, GPR20, GPR3, GPR37, GPR39, GPR6, GPR62, GPR63, GPR85, GPRASP1, GPRASP2, GPRC5A, GPRC5B, GPRC5C, GPRIN1, GPS2, GPSM1, GPSM3,
GPT, GPT2, GPX1, GPX3, GPX4, GPX8, GRAMD1A, GRAMD1B, GRAMD1C, GRAMD2A, GRAMD2B, GRB10, GRB2, GRB7, GREM1, GREM2, GRHL1, GRHPR, GRIA2, GRIN1, GRIN3B, GRINA, GRK1, GRK3, GRK3-AS1,
GRK4, GRK6, GRM1, GRM2, GRM3, GRM4, GRM8, GRN, GRPEL1, GRPEL2, GRSF1, GRWD1, GSAP, GSDMA, GSDMC, GSDMD, GSDME, GSE1, GSK3A, GSK3B, GSK3B-DT, GSKIP, GSN, GSPT1, GSPT2,
GSR, GSS, GSTA4, GSTCD, GSTK1, GSTM2, GSTM3, GSTM4, GSTO1, GSTO2, GSTP1, GSTZ1, GSX1, GTF2A1, GTF2A1-AS1, GTF2A2, GTF2B, GTF2E1, GTF2E2, GTF2F1, GTF2F2, GTF2H1, GTF2H2C, GTF2H3, GTF2H4,
GTF2I, GTF2IP12, GTF2IRD1P1, GTF3A, GTF3C1, GTF3C2, GTF3C2-AS2, GTF3C3, GTF3C4, GTF3C5, GTF3C6, GTPBP1, GTPBP2, GTPBP3, GTPBP4, GTPBP6, GTSE1, GTSE1-DT, GUCD1, GUCY1A2, GUCY1B1, GUK1, GUSB, GUSBP1, GUSBP11,
GUSBP2, GUSBP5, GVQW3, GXYLT1, GXYLT2, GYG1, GYG2P2, GYPC, GYS1, GZF1, H1-0, H1-1, H1-10, H1-4, H1-5, H1-9P, H2AC11, H2AC12, H2AC13, H2AC15, H2AC16, H2AC17, H2AC20, H2AC21, H2AC4,
H2AC6, H2AC8, H2AJ, H2AX, H2AZ1, H2AZ2, H2AZ2-DT, H2BC11, H2BC12, H2BC13, H2BC15, H2BC16P, H2BC17, H2BC18, H2BC21, H2BC27P, H2BC3, H2BC4, H2BC5, H2BC6, H2BC8, H2BC9, H3-3A, H3-3B, H3C10,
H3C11, H3C12, H3C4, H3C6, H3C7, H4C1, H4C11, H4C12, H4C16, H4C2, H4C3, H4C4, H4C5, H4C6, H4C8, H6PD, HAAO, HABP4, HACD1, HACD2, HACD3, HACE1, HACL1, HACL2, HADH,
HADHA, HADHB, HAGH, HAGHL, HAGLR, HAL, HAND2, HAND2-AS1, HAPSTR1, HARBI1, HARS1, HARS2, HAS2, HAS2-AS1, HAS3, HASPIN, HAT1, HAUS1, HAUS2, HAUS3, HAUS4, HAUS5, HAUS5-DT, HAUS7, HAUS8,
HAX1, HBG2, HBP1, HBS1L, HCAR2, HCCS, HCCS-DT, HCFC1, HCFC1R1, HCFC2, HCG15, HCG18, HCG25, HCG27, HCG9, HCN3, HCP5, HCRTR1, HDAC1, HDAC10, HDAC11, HDAC11-AS1, HDAC2, HDAC3, HDAC4,
HDAC4-AS1, HDAC5, HDAC6, HDAC7, HDAC9, HDDC2, HDGF, HDGFL2, HDGFL3, HDHD3, HDHD5, HDHD5-AS1, HDIP1, HDLBP, HEATR1, HEATR3, HEATR4, HEATR5A, HEATR5A-DT, HEATR5B, HEBP1, HEBP2, HECA, HECTD1, HECTD2,
HECTD3, HECTD4, HECW2, HELB, HELQ, HELZ, HELZ2, HEMK2, HERC1, HERC3, HERC4, HERC5, HERPUD1, HERPUD2, HERPUD2-AS1, HES1, HES4, HEXA, HEXA-AS1, HEXB, HEXD, HEXIM1, HEXIM2, HEY1, HEY2,
HEY2-AS1, HGD, HGH1, HGS, HGSNAT, HHAT, HHATL, HHATL-AS1, HIBADH, HIBCH, HID1, HIF1A, HIF1AN, HIF3A, HIGD2B, HIKESHI, HILPDA, HILPDA-AS1, HINFP, HINT1, HINT2, HINT3, HIP1, HIP1R, HIPK1,
HIPK1-AS1, HIPK2, HIPK3, HIRA, HIRIP3, HIST1H3B, HIST1H3C, HIVEP1, HIVEP2, HIVEP3, HJURP, HK2, HK2-DT, HLA-DMA, HLA-F-AS1, HLTF, HLX, HM13, HM13-AS1, HMBOX1, HMBS, HMCES, HMG20A, HMG20B, HMGA1,
HMGA2, HMGB1, HMGB2, HMGB3, HMGCL, HMGCR, HMGCS1, HMGN1, HMGN2, HMGN3, HMGN3-AS1, HMGN4, HMGN5, HMGXB3, HMMR, HMOX1, HMOX2, HMSD, HNF4A-AS1, HNRNPA0, HNRNPA1, HNRNPA2B1, HNRNPA3, HNRNPAB, HNRNPC,
HNRNPD, HNRNPDL, HNRNPF, HNRNPH1, HNRNPH2, HNRNPH3, HNRNPK, HNRNPL, HNRNPLL, HNRNPM, HNRNPR, HNRNPU, HNRNPUL1, HNRNPUL2, HNRNPUL2-BSCL2, HOGA1, HOMER2, HOMEZ, HOOK2, HOOK3, HOXA1, HOXA10, HOXA4, HOXA5, HOXA9,
HOXB-AS1, HOXB2, HOXB3, HOXB5, HOXB9, HOXC-AS1, HOXC13, HOXC9, HOXD8, HP1BP3, HPCAL1, HPCAL4, HPDL, HPF1, HPN, HPRT1, HPS1, HPS3, HPS4, HPS5, HR, HRAS, HRCT1, HRH3, HROB,
HS1BP3, HS1BP3-IT1, HS2ST1, HS3ST2, HS3ST3A1, HS3ST3B1, HS3ST5, HSBP1, HSBP1L1, HSCB, HSD11B1, HSD11B1-AS1, HSD11B1L, HSD17B1-AS1, HSD17B10, HSD17B11, HSD17B12, HSD17B14, HSD17B2, HSD17B4, HSD17B6, HSD17B7, HSD17B7P2, HSD17B8, HSD3B7,
HSDL2, HSF2, HSF4, HSP90AA1, HSP90AB1, HSP90B1, HSPA12A, HSPA13, HSPA14, HSPA1A, HSPA1B, HSPA1L, HSPA2, HSPA2-AS1, HSPA4, HSPA4L, HSPA5, HSPA5-DT, HSPA8, HSPA9, HSPB1, HSPB2, HSPB2-C11orf52, HSPB6, HSPB7,
HSPB8, HSPB9, HSPBAP1, HSPBP1, HSPD1, HSPE1, HSPE1-MOB4, HSPG2, HSPH1, HTATIP2, HTATSF1, HTD2, HTR1A, HTR3A, HTR5A, HTR6, HTR7P1, HTRA2, HTT, HTT-AS, HUS1, HVCN1, HYAL1, HYAL2, HYAL3,
HYCC1, HYCC2, HYDIN, HYI, HYI-AS1, HYKK, HYLS1, HYMAI, HYOU1, HYPK, IARS1, IARS2, IBA57, IBA57-DT, ICA1L, ICAM1, ICAM3, ICAM4-AS1, ICAM5, ICE1, ICE2, ICMT, ICMT-DT, ID1, ID2,
ID2-AS1, ID3, ID4, IDH1, IDH1-AS1, IDH2, IDH3A, IDH3B, IDH3G, IDI1, IDUA, IER2, IER3, IER3IP1, IER5, IER5L, IFFO1, IFFO2, IFI16, IFI27, IFI27L1, IFI27L2, IFI30, IFI35, IFI44,
IFI6, IFIT1, IFITM2, IFITM3, IFNAR1, IFNAR2, IFNGR1, IFRD1, IFRD2, IFT122, IFT140, IFT172, IFT20, IFT22, IFT25, IFT27, IFT38, IFT43, IFT46, IFT52, IFT54, IFT56, IFT57, IFT70A, IFT74,
IFT74-AS1, IFT80, IFT81, IFT88, IFTAP, IGF2, IGF2BP3, IGF2R, IGFBP3, IGFBP4, IGFBP6, IGFL4, IGFLR1, IGHMBP2, IGLV1-47, IGSF11, IGSF8, IGSF9, IGSF9B, IHO1, IK, IKBIP, IKBKE, IKBKG, IKZF2,
IKZF3, IKZF4, IKZF5, IL10RB, IL11, IL11RA, IL12A, IL12A-AS1, IL13, IL15, IL17RA, IL17RB, IL17RC, IL17RD, IL1B, IL1R1, IL1RAP, IL1RN, IL23A, IL33R, IL34, IL40, IL4I1, IL4R, IL5,
IL5RA, IL6R, IL6ST, IL6ST-DT, ILF2, ILF3, ILF3-DT, ILK, ILKAP, ILRUN, ILRUN-AS1, IMMP1L, IMMP2L, IMMT, IMP3, IMP4, IMPA1, IMPA2, IMPACT, IMPDH1, IMPDH2, INAFM1, INCA1, INCENP, INF2,
ING1, ING2, ING2-DT, ING3, ING4, ING5, INHA, INHBA, INHBA-AS1, INHBE, INIP, INKA1, INKA2, INKA2-AS1, INO80, INO80B, INO80B-WBP1, INO80C, INO80E, INPP4A, INPP5A, INPP5B, INPP5D, INPP5E, INPP5F,
INPP5K, INPPL1, INSIG1, INSIG1-DT, INSIG2, INSR, INSYN1, INTS1, INTS10, INTS11, INTS12, INTS13, INTS14, INTS15, INTS2, INTS3, INTS4, INTS5, INTS6, INTS6-AS1, INTS7, INTS8, INTS9, INTU, INVS,
IP6K1, IP6K2, IPMK, IPO11, IPO13, IPO4, IPO5, IPO7, IPO8, IPO9, IPO9-AS1, IPPK, IQANK1, IQCB1, IQCC, IQCE, IQCH, IQCH-AS1, IQCK, IQCN, IQGAP1, IQGAP2, IQGAP3, IQSEC1, IQSEC2,
IQUB, IRAK1BP1, IRAK2, IRAK3, IRAK4, IREB2, IRF1, IRF2BP1, IRF2BPL, IRF3, IRF6, IRF7, IRF8, IRF9, IRGQ, IRS2, IRX2, IRX3, IRX5, ISCA1, ISCA2, ISCU, ISG15, ISG20, ISG20L2,
ISLR, ISLR2, ISOC1, ISOC2, IST1, ISY1, ISY1-RAB43, ITCH, ITFG2, ITFG2-AS1, ITGA1, ITGA2-AS1, ITGA2B, ITGA3, ITGA5, ITGA6, ITGA7, ITGA9-AS1, ITGAE, ITGAL, ITGAV, ITGB1, ITGB1-DT, ITGB1BP1, ITGB3BP,
ITGB4, ITGB5, ITGB7, ITGB8, ITPA, ITPKA, ITPKC, ITPR1, ITPR1-DT, ITPR2, ITPR3, ITPRIP, ITPRIPL2, ITSN1, ITSN2, IVD, IVNS1ABP, IWS1, IZUMO1, IZUMO4, JADE1, JADE2, JAG1, JAGN1, JAK1,
JAK2, JAM3, JAML, JARID2, JARID2-AS1, JAZF1, JCAD, JDP2, JHY, JKAMP, JMJD1C, JMJD1C-AS1, JMJD4, JMJD6, JMJD8, JOSD1, JOSD2, JPH2, JPT1, JPT2, JPX, JRK, JRKL, JSRP1, JUNB,
JUND, JUP, KALRN, KANK1-AS1, KANK2, KANK3, KANSL1, KANSL1-AS1, KANSL1L, KANSL2, KANSL3, KANTR, KARS1, KAT14, KAT2A, KAT5, KAT6A, KAT6B, KAT7, KAT8, KATNA1, KATNAL1, KATNAL2, KATNB1, KATNBL1,
KATNIP, KAZALD1, KAZALD1-DT, KBTBD11-OT1, KBTBD2, KBTBD3, KBTBD4, KBTBD6, KBTBD6-DT, KBTBD7, KBTBD8, KCMF1, KCNAB2, KCNAB3, KCNB1, KCNC1, KCNC3, KCNC4, KCND2, KCNG1, KCNH2, KCNH3, KCNH4, KCNH6, KCNIP1-AS1,
KCNIP2, KCNIP2-AS1, KCNIP3, KCNJ10, KCNJ11, KCNJ4, KCNK12, KCNMB4, KCNN3, KCNQ1OT1, KCNQ2, KCNQ4, KCNS2, KCNT2, KCTD1, KCTD10, KCTD11, KCTD12, KCTD13, KCTD14, KCTD15, KCTD16, KCTD17, KCTD18, KCTD2,
KCTD20, KCTD21, KCTD21-AS1, KCTD3, KCTD5, KCTD6, KCTD7, KCTD8, KCTD9, KDELR1, KDELR2, KDM1A, KDM1B, KDM2A, KDM2B, KDM3A, KDM3B, KDM4A, KDM4B, KDM4C, KDM4D, KDM5A, KDM5B, KDM5C, KDM5D,
KDM6A, KDM6B, KDM7A, KDM8, KDR, KDSR, KEAP1, KGD4, KHDC1, KHDC4, KHDRBS1, KHDRBS2, KHK, KHNYN, KHSRP, KIAA0040, KIAA0232, KIAA0319L, KIAA0408, KIAA0513, KIAA0586, KIAA0753, KIAA0930, KIAA1143, KIAA1191,
KIAA1328, KIAA1586, KIAA1671, KIAA1958, KIAA2013, KIDINS220, KIF11, KIF12, KIF13B, KIF14, KIF15, KIF16B, KIF17, KIF18A, KIF18B, KIF1B, KIF1C, KIF20A, KIF20B, KIF21A, KIF22, KIF23, KIF23-AS1, KIF27, KIF2A,
KIF2C, KIF3A, KIF3B, KIF3C, KIF4A, KIF5B, KIF5C, KIF6, KIF9, KIFAP3, KIFBP, KIFC1, KIFC2, KIFC3, KIRREL3, KITLG, KIZ, KLC1, KLC2, KLC4, KLF10, KLF11, KLF13, KLF14, KLF16,
KLF2, KLF2-DT, KLF3, KLF4, KLF5, KLF6, KLF7, KLHDC1, KLHDC10, KLHDC2, KLHDC3, KLHDC4, KLHDC8A, KLHDC8B, KLHL12, KLHL17, KLHL18, KLHL20, KLHL21, KLHL22, KLHL24, KLHL25, KLHL26, KLHL27, KLHL28,
KLHL32, KLHL36, KLHL5, KLHL6, KLHL7, KLHL8, KLK13, KLLN, KLRG1, KMT2B, KMT2C, KMT2D, KMT5A, KMT5B, KMT5C, KNL1, KNOP1, KNSTRN, KNTC1, KPNA2, KPNA3, KPNA4, KPNA5, KPNA6, KPNB1,
KPNB1-DT, KPTN, KRABD2, KRABD3, KRABD4, KRABD5, KRAS, KRCC1, KREMEN1, KRI1, KRIT1, KRR1, KRT10-AS1, KRT16, KRT18, KRT19, KRT23, KRT36, KRT5, KRT7, KRT78, KRT79, KRT8, KRT8P12, KRTDAP,
KSR1, KTN1, KTN1-AS1, KXD1, KYAT1, KYAT3, L2HGDH, L3HYPDH, L3MBTL1, L3MBTL2, L3MBTL3, LACC1, LACTB, LACTB2, LACTB2-AS1, LAMA3, LAMA4, LAMB1, LAMB2, LAMP1, LAMP2, LAMTOR1, LAMTOR2, LAMTOR3, LAMTOR4,
LAMTOR5, LAMTOR5-AS1, LANCL1, LANCL2, LAP3, LAPTM4A, LAPTM4B, LARGE1, LARGE2, LARP1, LARP1B, LARP4, LARP4B, LARP4B-DT, LARP7, LARS1, LARS2, LAS1L, LASP1, LATS1, LATS2, LBH, LBHD1, LBR, LCA5,
LCA5L, LCAT, LCDR, LCLAT1, LCMT1, LCMT1-AS1, LCMT2, LCOR, LCORL, LCP1, LCP2, LDAF1, LDB1, LDHA, LDHC, LDHD, LDLR, LDLRAD3, LDLRAP1, LEKR1, LEMD2, LEMD3, LENG1, LENG8, LENG8-AS1,
LENG9, LEO1, LEPR, LEPROT, LERFS, LETM1, LETM2, LETMD1, LFNG, LGALS1, LGALS12, LGALS3BP, LGALS8, LGI4, LGMN, LGR4, LGR4-AS1, LHB, LHCGR, LHFPL2, LHFPL4, LHFPL5, LHPP, LHX2, LHX3,
LHX4, LHX6, LIAS, LIAT1, LIG1, LIG3, LIG4, LIM2, LIMA1, LIMD1, LIMK1, LIMK2, LIMS1, LIMS2, LIN37, LIN52, LIN54, LIN7B, LIN7C, LIN9, LINC00051, LINC00163, LINC00165, LINC00173, LINC00216,
LINC00229, LINC00240, LINC00339, LINC00467, LINC00472, LINC00485, LINC00528, LINC00601, LINC00632, LINC00642, LINC00652, LINC00654, LINC00662, LINC00665, LINC00667, LINC00680, LINC00687, LINC00856, LINC00857, LINC00869, LINC00877, LINC00881, LINC00886, LINC00896, LINC00910,
LINC00921, LINC00933, LINC00941, LINC00954, LINC00957, LINC00960, LINC00974, LINC01003, LINC01011, LINC01012, LINC01089, LINC01101, LINC01108, LINC01115, LINC01116, LINC01117, LINC01128, LINC01132, LINC01133, LINC01134, LINC01140, LINC01144, LINC01149, LINC01169, LINC01270,
LINC01271, LINC01273, LINC01275, LINC01315, LINC01336, LINC01347, LINC01359, LINC01366, LINC01409, LINC01426, LINC01431, LINC01433, LINC01465, LINC01482, LINC01485, LINC01504, LINC01535, LINC01547, LINC01558, LINC01563, LINC01569, LINC01572, LINC01586, LINC01600, LINC01607,
LINC01623, LINC01635, LINC01638, LINC01664, LINC01686, LINC01703, LINC01711, LINC01730, LINC01770, LINC01775, LINC01778, LINC01779, LINC01825, LINC01843, LINC01844, LINC01886, LINC01902, LINC01909, LINC01914, LINC01962, LINC01970, LINC01972, LINC01978, LINC02003, LINC02018,
LINC02029, LINC02043, LINC02044, LINC02068, LINC02078, LINC02090, LINC02093, LINC02166, LINC02168, LINC02172, LINC02175, LINC02202, LINC02209, LINC02210, LINC02210-CRHR1, LINC02226, LINC02230, LINC02245, LINC02259, LINC02261, LINC02321, LINC02352, LINC02356, LINC02396, LINC02453,
LINC02454, LINC02473, LINC02482, LINC02550, LINC02569, LINC02572, LINC02593, LINC02610, LINC02614, LINC02623, LINC02643, LINC02681, LINC02693, LINC02708, LINC02709, LINC02722, LINC02739, LINC02749, LINC02762, LINC02777, LINC02851, LINC02927, LINC02932, LINC02980, LINC02985,
LINC02987, LINC03009, LINC03011, LINC03014, LINC03015, LINC03021, LINC03033, LINC03064, LINC03065, LINC03100, LINC03143, LINC03146, LINGO1, LINGO1-AS2, LINS1, LIPC-AS1, LIPE, LIPH, LIPM, LIPT1, LIPT2, LIPT2-AS1, LITAF, LITATS1, LIX1L,
LIX1L-AS1, LLGL1, LLGL2, LLPH, LLPH-DT, LMAN1, LMAN2, LMAN2L, LMBR1, LMBR1L, LMBRD1, LMBRD2, LMCD1, LMF2, LMLN, LMNA, LMNB1, LMNB1-DT, LMNTD2, LMO4, LMO7, LMO7-AS1, LMOD1, LMTK2, LMX1A,
LNC-LBCS, LNCTAM34A, LNP1, LNPEP, LNPK, LNX2, LOC100128362, LOC100129434, LOC100130612, LOC100131496, LOC100287808, LOC100288637, LOC100418961, LOC100419928, LOC100420066, LOC100420879, LOC100422399, LOC100505774, LOC100505942, LOC100506235, LOC100507053, LOC100507250, LOC100652758, LOC100652967, LOC100996437,
LOC100996660, LOC101926907, LOC101927344, LOC101927495, LOC101927572, LOC101927609, LOC101927687, LOC101927702, LOC101927727, LOC101927793, LOC101927822, LOC101927993, LOC101928053, LOC101928450, LOC101928893, LOC101928965, LOC101929227, LOC101929270, LOC101929408, LOC101929473, LOC101929566, LOC101929609, LOC101929657, LOC101929698, LOC101929718,
LOC102546299, LOC102723305, LOC102723324, LOC102723834, LOC102724023, LOC102724087, LOC102724135, LOC105274304, LOC105369167, LOC105369728, LOC105369885, LOC105369911, LOC105370024, LOC105370047, LOC105370103, LOC105370532, LOC105370670, LOC105370792, LOC105370802, LOC105370921, LOC105371062, LOC105371083, LOC105371240, LOC105371430, LOC105371824,
LOC105372165, LOC105372295, LOC105372430, LOC105372435, LOC105372480, LOC105372705, LOC105372988, LOC105373418, LOC105373496, LOC105373888, LOC105373953, LOC105373974, LOC105375070, LOC105375589, LOC105376060, LOC105376892, LOC105377134, LOC105379350, LOC107984643, LOC107984851, LOC107984948, LOC107986277, LOC112268198, LOC122526780, LOC124900193,
LOC124900217, LOC124900270, LOC124900275, LOC124900291, LOC124900316, LOC124900322, LOC124900339, LOC124900399, LOC124900430, LOC124900476, LOC124900541, LOC124901196, LOC124901355, LOC124901405, LOC124901449, LOC124901582, LOC124902108, LOC124902280, LOC124902453, LOC124902609, LOC124902769, LOC124903031, LOC124903372, LOC124903523, LOC124903629,
LOC124903667, LOC124903852, LOC124903931, LOC124904048, LOC124904154, LOC124904522, LOC124904535, LOC124904613, LOC124904634, LOC124904642, LOC124904695, LOC124904795, LOC124904890, LOC124904917, LOC124905119, LOC124905176, LOC124906712, LOC124906892, LOC124907725, LOC124907890, LOC127814295, LOC283683, LOC285804, LOC388282, LOC730098,
LOC791091, LOH12CR2, LONP1, LONP2, LONRF1, LOX, LOXL1, LOXL1-AS1, LOXL2-AS1, LOXL3, LPAR1, LPAR2, LPAR6, LPCAT1, LPCAT3, LPCAT4, LPGAT1, LPGAT1-AS1, LPIN1, LPIN2, LPIN3, LPL, LPP, LPP-AS2, LPXN,
LRAT, LRATD1, LRATD2, LRBA, LRCH4, LRCOL1, LRFN3, LRFN4, LRIG1, LRIG2, LRIG2-DT, LRIG3, LRIG3-DT, LRMDA, LRP1, LRP10, LRP11, LRP12, LRP2BP, LRP3, LRP4, LRP4-AS1, LRP6, LRP8, LRPAP1,
LRRC14, LRRC20, LRRC23, LRRC27, LRRC28, LRRC3, LRRC3-DT, LRRC32, LRRC37A11P, LRRC37A3, LRRC37A5P, LRRC37A6P, LRRC37B, LRRC4, LRRC40, LRRC41, LRRC42, LRRC45, LRRC46, LRRC47, LRRC49, LRRC56, LRRC57, LRRC59, LRRC63,
LRRC71, LRRC74B, LRRC75B, LRRC78P, LRRC8A, LRRC8D, LRRC8E, LRRCC1, LRRD1, LRRFIP1, LRRFIP2, LRRIQ1, LRRIQ3, LRRK2, LRRN3, LRSAM1, LRWD1, LSG1, LSM1, LSM10, LSM11, LSM12, LSM14B, LSM2, LSM4,
LSM5, LSM7, LSM8, LSP1, LSR, LSS, LTA4H, LTAP1, LTBP1, LTBP2, LTBP3, LTBP4, LTBR, LTN1, LTO1, LTV1, LUC7L, LUC7L2, LUC7L3, LUM, LURAP1, LURAP1L, LUZP1, LXN, LY6E,
LY6G5C, LY6S-AS1, LYAR, LYL1, LYNX1, LYPD3, LYPD5, LYPD6, LYPLA1, LYPLA2, LYPLAL1, LYPLAL1-DT, LYRM1, LYRM4, LYRM7, LYRM9, LYSET, LYSMD1, LYSMD2, LYSMD4, LYST, LYZ, LZTFL1, LZTR1, LZTS1,
LZTS2, LZTS3, M1AP, M6PR, MACF1, MACIR, MACO1, MACROD1, MACROD2, MAD1L1, MAD2L1, MAD2L1BP, MAD2L2, MADCAM1, MAEA, MAF1, MAFA, MAFB, MAFF, MAFG, MAFK, MAFTRR, MAGED1, MAGED2, MAGEE1,
MAGEF1, MAGEH1, MAGI1, MAGI2-AS3, MAGI3, MAGIX, MAGOH, MAGOH-DT, MAGOHB, MAGT1, MAIP1, MAK, MAK16, MALAT1, MALSU1, MALT1, MAML1, MAML3, MAMLD1, MAN1A1, MAN1A2, MAN1B1, MAN1B1-DT, MAN2A1, MAN2A2,
MAN2B1, MAN2B2, MAN2C1, MANBA, MANBAL, MANCR, MANEA, MANEA-DT, MANEAL, MANF, MAOA, MAP1A, MAP1B, MAP1LC3A, MAP1LC3B, MAP1S, MAP2, MAP2K1, MAP2K2, MAP2K3, MAP2K4, MAP2K4P1, MAP2K5, MAP2K5-DT, MAP2K6,
MAP2K7, MAP3K10, MAP3K11, MAP3K12, MAP3K13, MAP3K14, MAP3K2, MAP3K2-DT, MAP3K20, MAP3K21, MAP3K3, MAP3K4, MAP3K5, MAP3K6, MAP3K7, MAP3K7CL, MAP3K8, MAP3K9, MAP3K9-DT, MAP4, MAP4K1, MAP4K2, MAP4K3, MAP4K3-DT, MAP4K4,
MAP4K5, MAP6, MAP6D1, MAP7D1, MAP9, MAPDA, MAPK1, MAPK10, MAPK11, MAPK14, MAPK1IP1L, MAPK3, MAPK6, MAPK6-DT, MAPK7, MAPK8, MAPK8IP1, MAPK8IP2, MAPK8IP3, MAPKAPK2, MAPKAPK3, MAPKAPK5, MAPKAPK5-AS1, MAPKBP1, MAPRE1,
MAPRE2, MAPRE3, MAPT, MARCHF2, MARCHF3, MARCHF4, MARCHF5, MARCHF6, MARCHF6-DT, MARCHF7, MARCHF8, MARCHF9, MARCKS, MARCKSL1, MARK2, MARK3, MARK4, MARS1, MARS2, MARVELD1, MARVELD3, MASP1, MASP2, MAST1, MAST3,
MAST4, MASTL, MAT1A, MAT2A, MAT2B, MATCAP1, MATCAP2, MATK, MATN1, MATN1-AS1, MATN3, MATR3, MAU2, MAVS, MAX, MAZ, MB, MB21D2, MBD1, MBD2, MBD3L1, MBD4, MBD5, MBD6, MBIP,
MBL1P, MBLAC2, MBNL1, MBNL2, MBNL3, MBOAT1, MBOAT2, MBOAT7, MBP, MBTD1, MBTPS1, MBTPS2, MCAM, MCAT, MCC, MCCC1, MCCC2, MCEE, MCF2L2P1, MCFD2, MCL1, MCM10, MCM2, MCM3, MCM3AP,
MCM3AP-AS1, MCM4, MCM5, MCM6, MCM7, MCM8, MCM8-AS1, MCM9, MCMBP, MCMDC2, MCOLN1, MCRIP1, MCRIP2, MCRS1, MCTP2, MCTS1, MCU, MCUB, MCUR1, MDC1, MDFIC, MDH1, MDH1B, MDH2, MDK,
MDM2, MDM4, MDN1, MDP1, ME1, ME2, MEA1, MEAK7, MECP2, MECR, MED1, MED13, MED14, MED15, MED15P9, MED16, MED17, MED18, MED19, MED20, MED21, MED22, MED23, MED24, MED25,
MED26, MED28, MED28-DT, MED29, MED30, MED31, MED4, MED6, MED8, MED9, MEDAG, MEF2A, MEF2C, MEF2D, MEG3, MEGF6, MEGF8, MEGF9, MEIG1, MEIOB, MEIS1, MEIS2, MEMO1, MEMO1P4, MEN1,
MEPCE, MESD, METAP1, METAP1D, METAP2, Metazoa_SRP, METRN, METRNL, METTL1, METTL13, METTL14, METTL14-DT, METTL15, METTL16, METTL17, METTL18, METTL21A, METTL22, METTL23, METTL25, METTL25B, METTL26, METTL27, METTL2A, METTL2B,
METTL3, METTL4, METTL6, METTL8, METTL9, MEX3A, MEX3B, MEX3C, MEX3D, MFAP1, MFAP3, MFAP4, MFAP5, MFF, MFF-DT, MFGE8, MFN1, MFN2, MFNG, MFRP, MFSD1, MFSD11, MFSD12, MFSD2A, MFSD8,
MGA, MGARP, MGAT1, MGAT2, MGAT3, MGAT4A, MGAT4B, MGAT5, MGC16275, MGC27382, MGLL, MGMT, MGRN1, MGST1, MGST2, MGST3, MIA2, MIA2-AS1, MIA3, MIAT, MIATNB, MIB1, MIB2, MICA, MICAL1,
MICAL2, MICAL3, MICALL2, MICB, MICOS10, MICOS10-DT, MICOS13, MICU1, MICU2, MICU3, MID1, MID1IP1, MID2, MIDEAS, MIDN, MIEF1, MIEF2, MIEN1, MIER1, MIER2, MIER3, MIF, MIF4GD, MIF4GD-DT, MIGA1,
MIGA2, MIIP, MILIP, MIMS1, MIMS2, MINCR, MINDY1, MINDY2, MINDY2-DT, MINK1, MINPP1, MIOS, MIPEP, MIPEPP3, MIR100HG, MIR1224, MIR1243, MIR1284, MIR1288, MIR1289-1, MIR130AHG, MIR132, MIR1322, MIR146B, MIR153-1,
MIR1538, MIR17HG, MIR181A2HG, MIR191, MIR1915, MIR1915HG, MIR193A, MIR194-2HG, MIR2113HG, MIR212, MIR22HG, MIR25, MIR300, MIR3143, MIR3163, MIR3165, MIR3178, MIR3180-4, MIR3180-5, MIR3181, MIR3183, MIR3188, MIR3189, MIR31HG, MIR320A,
MIR345, MIR34AHG, MIR3613, MIR3659HG, MIR3663, MIR3678, MIR375, MIR378D2HG, MIR378G, MIR3912, MIR3913-1, MIR3928, MIR3936HG, MIR3939, MIR3944, MIR425, MIR4258, MIR4279, MIR4289, MIR4322, MIR4437, MIR4449, MIR4453HG, MIR4458HG, MIR4470,
MIR4479, MIR4482, MIR4492, MIR449C, MIR4500HG, MIR4512, MIR4515, MIR4519, MIR4522, MIR4531, MIR4536-1, MIR4638, MIR4665, MIR4669, MIR4672, MIR4674, MIR4684, MIR4696, MIR4703, MIR4710, MIR4713HG, MIR4715, MIR4726, MIR4733, MIR4739,
MIR4740, MIR4754, MIR4757, MIR4999, MIR5087, MIR5091, MIR5093, MIR5188, MIR5191, MIR548AL, MIR548AW, MIR548H2, MIR5588, MIR5695, MIR5696, MIR5707, MIR574, MIR6089, MIR6090, MIR638, MIR6504, MIR6508, MIR6781, MIR6790, MIR6853
